Lin28b (lin-28 homolog B)
Mus musculus, TransmiR v3, literature

Repressed microRNAs (1):
- mmu-let-7: PMID 19713958
